Term: cholangiocarcinoma
Species: Homo sapiens
Database: DISEASES (Jensen lab), knowledge channel; confidence from 1 to 5
Description: A bile duct adenocarcinoma that has material basis in bile duct epithelial cells.
Identifier: DOID:4947
Synonyms: adult primary cholangiocarcinoma; adult primary cholangiocellular carcinoma; cholangiocarcinomas; Cholangiocellular Carcinoma; cholangiocellular carcinomas; cholangiosarcoma
Parent terms: is a bile duct adenocarcinoma

Genes annotated directly: confidence 5, MedlinePlus (34):
ARAF ARID1A BAP1 BRAF BRCA1 BRCA2 CDK6 EGFR ERBB3 FGFR2 GNAS IDH1 IDH2 KMT2C KRAS LAMA2 MET NDC80 NF1 NRAS PBRM1 PCDHA13 PEG3 PIK3CA PTEN
PTPN3 RADIL RB1 RNF43 ROBO2 SMAD4 TERT TP53 TSC1
